Organism: Aspergillus nidulans FGSC A4
Source: Gene Ontology annotations
Aspect: molecular function
Evidence codes: IBA biological aspect of ancestor

Genes annotated directly (1):
- ANIA_10555 (uncharacterized protein): enables, IBA

GO term: crossed form four-way junction DNA binding
Binding to a DNA segment containing the crossed form of a four-way junction, also known as a Holliday junction, a structure where two DNA double strands are held together by reciprocal exchange of two of the four strands, one strand each from the two original helices. The crossed form of a four-way junction cannot be diagrammed without any of the strands crossing over, and instead contains a single crossover between two of the strands.
Identifier: GO:0000402
Synonyms: crossed form Holliday junction binding
Parent terms: is a four-way junction DNA binding
